Organism: Homo sapiens
Source: Human Phenotype Ontology gene annotations

Genes with this phenotype in their diseases (7):
- AVPR2 (arginine vasopressin receptor 2): nephrogenic syndrome of inappropriate antidiuresis (OMIM:300539, 1/2)
- FAM20A (FAM20A golgi associated secretory pathway pseudokinase): Enamel-renal syndrome (ORPHA:1031, occasional)
- GALNT2 (polypeptide N-acetylgalactosaminyltransferase 2): congenital disorder of glycosylation, type iit (OMIM:618885, 6/7)
- GAMT (guanidinoacetate N-methyltransferase): guanidinoacetate methyltransferase deficiency (OMIM:612736, 2/2)
- GATM (glycine amidinotransferase): L-Arginine:glycine amidinotransferase deficiency (ORPHA:35704, frequent)
- NFE2L2 (NFE2 like bZIP transcription factor 2): immunodeficiency, developmental delay, and hypohomocysteinemia (OMIM:617744, 4/4)
- NT5E (5'-nucleotidase ecto): Hereditary arterial and articular multiple calcification syndrome (ORPHA:289601, frequent)

Phenotype: Decreased serum creatinine
An abnormally reduced amount of creatinine in the blood.
Identifier: HP:0012101
Synonyms: Low blood creatinine level; Reduced creatinine levels
Parent terms: is a Abnormal circulating creatinine concentration
